PLEKHM1
Homo sapiens, Harmonizome dataset NURSA Protein-Protein Interactions

pleckstrin homology domain containing, family M (with RUN domain) member 1. The protein encoded by this gene is essential for bone resorption, and may play a critical role in vesicular transport in the osteoclast. Mutations in this gene are associated with autosomal recessive osteopetrosis type 6 (OPTB6). Alternatively spliced transcript variants have been found for this gene. [provided by RefSeq, Sep 2009] (NCBI Entrez Gene Database, 9842)

Link: http://www.ncbi.nlm.nih.gov/gene/9842
Set type: interacting protein
Association: protein-protein associations by co-occurrence of proteins in complexes recovered using IP-MS
Measurement: protein complex by immuno-precipitation followed by mass spectrometry

Genes (3):
- SERPINC1 (serpin family C member 1)
- MYL12A (myosin light chain 12A)
- KCTD3 (potassium channel tetramerization domain containing 3)
